Organism: Mus musculus
Source: Enrichr library MGI Mammalian Phenotype Level 4 2024
Set type: genes associated with a phenotype
Resource: http://www.informatics.jax.org/

Genes (24):
Atp11a, Ccn2, Crim1, Dlx5, Edn1, Ednra, Foxc2, Foxi3, Fuz, Gata3, Gsc, Hapln1, Hoxa2, Impa1, Mmp14, MORC2, Otx2, Pitx1, Pkd1, Prrx1, Ror2, Six1, Smad2, Sox9

Gene list: Abnormal Meckel's Cartilage Morphology MP:0005587
